Focal aware sensory seizure with auditory features
Homo sapiens, Human Phenotype Ontology gene annotations

A type of focal sensory seizure with auditory features during which awareness is retained throughout the seizure.

Identifier: HP:0032864
Parent terms: is a Focal sensory seizure with auditory features; is a Focal aware sensory seizure

Genes with this phenotype in their diseases (4):
- GAL (galanin and GMAP prepropeptide): familial temporal lobe epilepsy 8 (OMIM:616461, 1/2)
- LGI1 (leucine rich glioma inactivated 1): epilepsy, familial temporal lobe, 1 (OMIM:600512, 4/12)
- MICAL1 (microtubule associated monooxygenase, calponin and LIM domain containing 1): epilepsy, familial temporal lobe, 1 (OMIM:600512, 4/12)
- RELN (reelin): epilepsy, familial temporal lobe, 1 (OMIM:600512, 4/12)
